Organism: Homo sapiens
Source: miEAA, miRTarBase mature

microRNAs (23):
hsa-miR-765, hsa-miR-548e-5p, hsa-miR-210-3p, hsa-miR-6892-5p, hsa-miR-4487, hsa-miR-4533, hsa-miR-4518, hsa-miR-6847-5p, hsa-miR-5680, hsa-miR-4422, hsa-miR-6508-5p, hsa-miR-4475, hsa-miR-766-5p, hsa-miR-4668-5p, hsa-miR-3613-3p, hsa-miR-3664-3p, hsa-miR-6089, hsa-miR-6876-5p, hsa-miR-16-5p, hsa-miR-1266-5p, hsa-miR-8067, hsa-miR-4476, hsa-miR-3646

microRNA set: SEH1L
